# FOXN4 (forkhead box N4)

Organism: Homo sapiens
Source: ChEA3 tissue library, pancreas
Content: genes co-expressed with the factor in samples of this tissue

Co-expressed genes (300):
RIMBP3 ANHX DUX4L16 DUX4L18 USP17L9P DUX4L46 DRD5P2 DUX4L19 KNCN LRRTM4 FAM90A12 DUX4L26 RP11-546B8.6 FAM90A24 DUX4L17 MTCO1P1 RP11-358N4.3 AC009299.4 GRAMD4P1 PATE2 ELOA2 RILPL2 CLEC18A GOLGA8DP CLEC18C
RP11-69H7.2 DNM1P34 BCRP2 LELP1 FYB2 SPPL2C RP11-564C4.4 RP11-583F24.4 LRTM2 CICP19 RP11-56P9.10 FOXN1 PPP1R26P5 RP11-775L16.1 NOBOX GPR31 SUCLG2P4 AQP7 AC008132.13 BBS5 C1QTNF9 REXO1L2P RP11-427G18.1 SPDYE15 C12orf60
CLEC4E ACTL7B OTOG CT476828.20 RP11-19P22.7 KRT3 HTR3D CSPG4P4Y CAPS2 AC005034.2 RP11-395L14.13 MED9 TBC1D29P ABCG4 RP3-359N14.1 SPATA31D4 OTOF ADH4 SLC38A9 ZIC4 TLX2 RP11-10O17.1 RP11-548K12.13 POTEB3 KRT71
TSSC2 FAM90A10 RP5-947P14.2 ACSM5P1 CES3 GTF2IP13 GADL1 KLK3 C4BPB AZGP1P1 ABHD17AP7 RP11-24M17.5 KLF8 OR11A1 OTP ZAN MZB1 CABP1 LINC02898 BX004987.1 DNAH11 KIR3DX1 LPAL2 FAM197Y8 SHANK1
DLGAP2 DNM1P51 SLC14A2 TTC34 TTC7B SLC22A20P WDR89 MYO5BP3 ANKLE1 GS1-388B5.6 RP11-726G1.1 SIRPB1 SAPCD2P4 CHAT PLA2G2F DUX4 AMDHD1 RP11-395C17.1 MS4A4E IGHV3-75 SLC25A40 PPP1R26P3 USP17L2 STARP1 REXO1L1P
NOS2P1 GOLGA8K PATE4 ADAM6 SLC7A15P ZNF200 DUX4L25 MYOD1 RP11-766F14.2 EPS15P1 RP11-347H15.6 PRM2 MOXD2P RP5-1063M23.3 RP11-74M13.4 FEM1AP3 CDH8 CHP2 ADAMTS7P1 CICP13 CNN2P7 RP11-192H23.4 FAM90A23 FAM182B DMRTB1
ELL2P2 OR4B1 SAPCD2P1 REXO1L3P METTL21A SPATA31E2P GARRE1 ST6GALNAC2P1 ANKRD20A19P CECR7 NTRK3 ROCK1P1 LMAN1L MRGPRX4 DYNAP CCDC140 LILRB5 RP5-1000K24.2 CFAP92 MRPS5 SRRM4 BCAP31P2 LYZL6 GDF2 ACSM2A
CYB5R5 ERVW-1 AIRE FAM8A2P RP11-12A20.6 MFRP BPIFB6 RP11-402K9.1 ARL17A CDH16 SHC4 TPCN2 BSNDP4 OPN4 PPY2P ZNF470 SLC22A2 CICP11 CSPG4P10 MS4A6A CCDC27 USP17L23 FAM27E3 LPO BCRP3
LIM2 CDC27P3 NANOS2 MYO15A TSPY3 POM121L12 KIAA2012 CHRNA4 RP11-554D14.1 IFNL4 KCNB1 RP11-308D16.2 HLA-L KRT28 DUX4L33 SLC2A5 CCDC125 DNAJB8 FP325317.1 CYB5R4 SPATA31A7 GOSR1 CKBP1 PABPC1P8 SPATA31C1
RGR SPAG11A CMSS1 OR2M5 MCF2L2 RP11-822E23.5 APOL4 ZNF562 GARIN3 TPH2 FOXI2 STK33 GOLGA8F AC007322.7 CLXN GAPDHP53 ALG11 C15orf40 MYORG KLRD1 SLCO1A2 ACOT11 NEGR1 ABCD1P2 LECT2
MTO1 POU2AF1 AF238378.7 FAM231A AC008072.1 TCP10L3 OLIG2 SLC22A12 WTIP PCARE RP11-432M8.5 SYNPO2L TMEM132E AC105342.1 ADAMTS7P3 AL023806.1 ADGRF5P1 CT476828.21 CT476828.5 DNAAF4 SPATA31D5P AC009299.5 RP11-104C4.2 FKRP HTRA4
SLC20A1P3 KYNU SCN4A KHDC1 MYO18B SMG1P7 IL6RP1 TMEM235 FGF13 MTCO3P39 AC010141.6 SMAD2 TUBB1P2 AKR1B15 FERRY3 GPR139 NPAP1P6 OR14C36 CABP2 TOR1AIP2 USP17L7 SPATA31A3 ARL10 RP11-232A1.2 RP11-822E23.6
